# vacuolar transporter chaperone complex

Organism: Candida albicans SC5314
Source: Gene Ontology annotations
Aspect: cellular component
Evidence codes: IBA biological aspect of ancestor

A protein complex that contains four related proteins that have been implicated in several membrane-related processes, such as sorting of H+-translocating ATPases, endocytosis, ER-Golgi trafficking, vacuole fusion, vacuolar polyphosphate homeostasis and the microautophagic scission of vesicles into the vacuolar lumen. The complex is enriched at the vacuolar membrane, but also found in other cellular compartments, including the ER and the cell periphery. In Saccharomyces, the subunits are Vtc1p, Vtc2p, Vtc3p and Vtc4p.

Genes annotated directly (2):
- VTC3 (vacuolar transporter chaperone): part of, IBA
- VTC4 (Vtc4p): part of, IBA

Identifier: GO:0033254
Synonyms: VTC complex
Parent terms: is a membrane protein complex; is a intracellular protein-containing complex
